# M16.94

Organism: Homo sapiens
Source: BloodGen3 blood transcription modules
Method: co-expression across 16 blood transcriptome conditions

Genes (21):
- C1orf116 (chromosome 1 open reading frame 116)
- CEACAM19 (CEA cell adhesion molecule 19)
- COL20A1 (collagen type XX alpha 1 chain)
- DCK (deoxycytidine kinase)
- IRX6 (iroquois homeobox 6)
- LOC643176
- LOC646990
- LOC650293
- MAP1B (microtubule associated protein 1B)
- HS.444152
- HS.537782
- HS.562164
- HS.565734
- HS.580865
- HS.61208
- MAS1 (MAS1 proto-oncogene, G protein-coupled receptor)
- SLC39A3 (solute carrier family 39 member 3)
- STX1A (syntaxin 1A)
- XCR1 (X-C motif chemokine receptor 1)
- ZNF222 (zinc finger protein 222)
- ZNF646 (zinc finger protein 646)

Module aggregate: A19
